# CHiP MYC-18555785

Organism: Mus musculus
Source: Enrichr library ESCAPE
Set type: gene sets from embryonic stem cell studies: binding targets, perturbation responses, interactions and screen hits
Resource: http://www.maayanlab.net/ESCAPE/

Genes (1200):
Mydgf, Rpl32, Pnrc1, Tnpo2, Map2k7, Kat14, Pcna, Kat7, Zfas1, Pkm, Foxn2, Fbxl19, Alg11, Hmox1, Zfp113, Atp5f1c, Rpl30, Uhrf1, Dolk, Tfrc, Gmeb2, Actb, Comtd1, BC048355, Rpl18a,
Cars1, H1f5, Rps3a1, Asxl2, Slc35g1, Oip5, Cpsf1, Wdr74, Msh4, Rad9a, Rnf8, Sf1, Phf10, Atad3a, Rangap1, Alg8, Rps4l, Nipsnap1, Tsacc, Faap24, Cacybp, Cdc34, Nol6, Dbnl, Kctd13,
Apoc1, Rack1, Eaf1, Rbm14, Parp1, Zfp317, Cyb5d2, Cebpz, Lsm4, Nubp2, Midn, Hyal2, Ddx46, Tmem41a, Trmt61a, Pltp, Pisd, Slc35f2, 2610318N02Rik, Ywhaq, Naca, BC065397, Mphosph9, Rsrc2, Mlh1,
Mtx1, Ctnnb1, Pdxk, Babam2, Sod1, BC067068, Uap1l1, Nme2, Nfyc, Yars2, Hira, Ndor1, Prkdc, Evc2, Tkt, AW209491, Cebpg, Gtf2i, Fastkd5, Repin1, Cdipt, Olig1, Matr3, Xylb, Tsku,
Arv1, Wdr48, Xpo5, Zfp593, Zdhhc24, Atp5if1, Trib3, Ppan, Nhlrc1, Fbxw8, Gars1, Cutc, Ndufb5, Hrk, Bag6, Nol9, Exosc7, Ddx18, Tmem69, Atp6v1f, Wasf1, Smoc1, Klc1, Usp15, Mcm6,
Cnot9, Ly6e, Zfp568, AI480653, Gphr, Pdia5, Agk, Ppib, Shmt2, Kbtbd3, Rpl27, ORF61, Rpl7a, Hnrnpul1, Sirt1, Tmed10, Ldlr, Ccdc137, Tm2d3, Arhgdig, AA407659, Txn2, Rpl4, Nat10, Pum3,
Celf1, Rrp1b, Ecd, Ccnt2, Tgfbrap1, Dnajc7, Incenp, Cenpt, Puf60, Sf3b2, 5830427D03RIK, Kcnk5, Cd63, Trmt11, Fiz1, Rpl8, Atpsckmt, Hexa, Rfesd, Akap1, Got2, Cct4, Cox7c, Prdx2, Tada2a,
Gng5, Sp1, Casd1, Ccdc85b, Ddx21, Klf11, Sec23ip, Nup153, Mettl2, Rsl1d1, Zfp202, Nucks1, Acly, Pomt1, Eef2, Slc35e2, Slc7a1, Hif1a, Zfp472, E2f3, Nrf1, Ccnl1, Dctpp1, Ecsit, Trmt10a,
Enkd1, Srsf5, Ap4s1, Pa2g4, Pus3, Dock7, Trim27, Faap20, Wdr55, Chrac1, Mrps33, Unk, Psmd12, Heatr6, Pin1, Rps7, Mri1, 4921524J17Rik, Fahd1, Slbp, Fpgs, Rps3, Trir, Hsp90ab1, BC011248,
Elp1, Zcchc3, Rpl11, Lyrm1, B3galt6, Ccdc125, Ldlrad3, Timm17a, Pprc1, Ddx11, Pla2g6, B4galnt2, Ywhaz, Rpl26, Chka, Pdcd2l, Dlst, Hook2, Atic, Thap12, Gemin5, Rsbn1, Kars1, Akirin2, Utp14a,
Akap8l, Skic8, Phlda3, Btf3, Nubp1, Gcsh, Mrps2, Trmt1, Tmprss12, Aasdhppt, Uchl1, Syngr2, Rnf4, Eefsec, Xkr8, Iws1, H2ax, Ube2j2, Hax1, Tecpr2, Slc30a5, Ric8a, Fdx2, Mrnip, Mcmbp,
Fancl, Dhx30, Dars1, Brix1, E2f1, Bag5, Txn1, Dnajc2, Mix23, Ube2d1, Lsg1, Eif4g2, Rpl15, Ybx3, Prpf19, Wee1, Ehmt2, Bag3, Acvr2b, Npepl1, Tmem80, Abhd10, Atf4, Rad23a, Cetn3,
Nme1, Hars1, Scfd2, Farsb, Nol12, Tmem237, Tpgs1, Polr2e, Rps6ka2, Rps18, Fam219b, Gnptab, Psrc1, Pan2, Pmf1, Laptm4a, Abcf2, Gorasp1, Eef1a1, Txndc15, Tex10, Gclc, Mto1, Cenpo, Spring1,
Calr3, Nvl, Alad, Mettl23, Mrpl57, Hspbp1, Serbp1, Tmem223, Snx3, Mrpl38, Zfp106, Rpp14, Rbm19, Pus1, Tbl2, Bzw2, Extl2, AU014645, Mecr, Lamp1, Rpl35, Dhx15, Nt5dc3, Rps2, Hemk2,
Fbxl3, Tcte2, Degs1, Nudc, Spg7, Cdk10, Gde1, Nup62, Trub1, Rars1, Ctps1, Mrpl33, Ino80, Rps6, Rnps1, Aimp2, Fbxo27, L3hypdh, Fkbp11, Xrcc5, Tmem97, Atp5f1a, Eif2s2, Polr3d, Aasdh,
L1td1, Bnip3l, Mib1, Tceal8, Mesd, Rapgef6, Plk1, Rtn4, Rnaseh2c, Them6, Alkbh2, Mtch2, Sox12, Hnrnpk, AK129128, St7l, Map1s, Vps33b, Aven, Eif2ak3, Nsmce3, Armc8, Tbc1d15, F3, Sdad1,
Ly6g6e, Ywhae, Uck2, Srsf1, Dnajc27, Csnk2a2, Lsm6, Psmg2, Lap3, Clpb, Eri2, BC050196, Lrrc40, Rcl1, Prmt3, Anapc15, Jagn1, Cct6a, Sfxn1, Fndc10, Coxfa4, P2rx4, Adam9, Mtres1, Pole4,
Plk4, Ttc7, Nifk, Hspa8, Zc3h15, Gpn2, Zfp866, Yju2, Ncoa5, Kdsr, Eif4a3, Prmt1, Gpn1, Rpn1, Ears2, Cdca4, Prdx1, Atxn10, Pwp2, Cdca5, Mcm5, Ocel1, Rccd1, Senp6, Eif3i,
Dis3, Eci1, Trnau1ap, Cirbp, Prmt6, Mrpl45, Myo1d, Zfp770, Immt, Ppp1r14a, Fus, Rpsa, Rps24, Med17, Ssb, Esrra, Rpl38, Cct5, Mbtps2, Ppp1r8, Mageb3, Eef1b2, Snrpa1, D330037H05RIK, Sac3d1,
Nup42, Nudt19, Guf1, Mrpl50, Foxj3, Pigb, Rad52, Ddx55, Llph, Fkbp1a, Zfp532, Ranbp1, Suv39h2, Srsf11, Rps29, Ehmt1, Jtb, Slc9a8, Sec24a, BC020002, Tsr1, AA408296, Sf3a1, Rpl27a, Mrps18b,
Rraga, 4930550C14Rik, Rpl23a, Taf6l, Pced1a, Cdca7l, Mrpl54, Aldh3a2, Cfl1, BC068171, Rhbdd3, Adpgk, Prelid3b, Ercc6l2, Mrpl16, Eftud2, Krr1, Mrpl13, Irf2bpl, Dph5, Luc7l3, Zfp7, Pwp1, Calhm6, Elp2,
Denr, FUT10, Sec62, Pdcd2, Nop14, Pcbp2, Ing3, Mief1, Zmat3, Kmt5a, Snx10, Tigar, Tpm3, 6430706D22Rik, Atp5mc2, Ppia, Zfp146, Nob1, Rps14, Orc1, Fam120c, Scpep1, Ebna1bp2, Eda2r, Rpl5,
Tsfm, Rps12, Tamm41, Alg2, Pdap1, Rpl29, Bcat1, Scrib, Npm1, St13, Mrpl23, Mthfd1l, Ints14, Zfp639, Rps6kc1, Zfp619, Nmd3, Psmb2, Tpt1, Zc3h8, Eef1e1, Pank4, Gusb, Rcc1, Tefm,
Nsa2, Etf1, Zfp341, Dlc1, Yap1, Eif3j1, Cluh, Bclaf1, Aldoa, Hnrnph1, Gls, BC003331, Dnaja3, Rps27, Asb6, Ngrn, Kif20a, Ttl, Thap4, Nlgn2, Nudt1, Dimt1, Tmem64, Alyref, Tmem87b,
Ercc3, Ogdhl, Polr1f, Pafah1b2, Exosc4, Wdr3, Ptrh2, Fut9, Mthfd1, Pdk1, Cenpb, AI449175, Rps15a, Sumo3, Hspd1, Ankrd28, Cnpy3, Rpl6, Pcolce2, Fau, Znhit6, Zdhhc1, BC025920, Cfdp1, C79127,
Mettl1, Ctc1, Mrpl20, Nrp, Ddx51, Proser1, Knop1, Srsf6, Eif4e2, Slc35e1, Zfp444, Grwd1, Scaper, Klhl42, Prc1, Knl1, Mms19, Smc2, AI316787, Spint2, Pex1, Mphosph10, Nop58, Rnaseh2b, Top2a,
Drap1, Ung, Dhodh, Banf1, U2af1, Emc6, Cox7b, Rps19, Rbm3, Sin3a, Eef1g, Rps13, Aunip, Rps23, Gcnt1, Rpl21, Rpl10a, Calr, Nolc1, Fntb, 2310022A10Rik, Utp23, Cd320, Nanos1, Isy1,
Raf1, Dctd, Usp14, Fam174c, Zfp428, Heatr1, Lrch3, Lysmd2, Jmy, Ppp2r2a, Rps21, Angptl4, Cldn4, Ttc32, Slc19a2, Eif6, Dcakd, Trim44, Klhl21, Zswim9, Arl6ip6, Cops3, Ttc33, Coa7, Eif4ebp2,
Rpl36, Fkbp3, Fsaf1, Npm3, RAB1, Kat2a, Ube3d, Ppp2r3c, Rrm2, Hnrnpc, Hnrnpr, Tfb2m, Rpl22, Zpr1, BC003993, Usp10, Ndufaf4, Cers2, Terb1, Jmjd8, Trip13, Ntmt1, Mif, Cpped1, Nagk,
Prpf31, Yrdc, Rpl28, Harbi1, Cep57l1, Thumpd3, Abce1, Hgh1, Aebp2, Dus4l, Kansl1, Tmem208, BC002199, Tcf15, Zfp668, Pfkfb3, Cstf3, Trmo, Wdr75, Sass6, Elmod2, Prpf38b, Smarce1, Mcat, Timm23,
Gtf3a, Chst12, BC031853, Utp4, Ddx39a, Slc35h1, Pdss1, Bax, Nop10, Zfp219, Phykpl, Ilf3, Atl2, Txnl4a, Eif1, Ccdc106, Pigw, Gdf15, Gtf2h5, Rbmxl1, Pithd1, Dusp12, Smyd3, Rabep1, Rnf17,
Hnrnpd, Lyset, Carm1, Stc2, Gpatch4, Ankib1, Eif1a, Fem1c, Tob2, Fxn, Rps15, Ago2, Mthfd2, Tnfrsf10b, Taf1d, Kansl2, Rfc4, Cpsf3, Mrpl11, Fubp1, Vapa, Cdca7, Atp13a1, D14ERTD581E, Mcm2,
Arl6ip1, Dclre1a, Vps35, Pdcd11, Otud4, Abcc1, Nudcd3, Mrps28, Mrps35, Naa50, Adm2, Mrpl3, Rpl13, Rps9, Tm9sf2, Ppp6r3, Zfp869, Ydjc, Pdrg1, Noc3l, Gnl3, Ltv1, Tlnrd1, Exosc10, Fitm2, Utp18,
Nme4, Gfpt2, Akap12, Cks1b, Yipf3, Ilkap, Dsn1, Med31, Slc3a2, Capzb, Rpl36a, Rpl36al, Tpr, Psmg1, Tango6, Rps17, Fasn, Prdm5, Ndufa13, Chchd4, Atp5mf, Slc43a2, Atp2a2, Pfkl, Mapk1ip1l, Shfl,
Eif2b3, Rps20, Nle1, Atp1b3, Kidins220, Zfp644, Rad9b, Strn3, Pdp2, Timm50, Rbm43, Cdadc1, C87436, Insig1, Inip, Rangrf, Ddx5, Alms1, Psmg3, Rpl3, Siah2, Lsr, Ppcs, Mcm7, Ahcy,
H3f3a, Zc3hav1l, Nr2c2ap, Sugp2, Fkbp4, Dph6, Tomm70a, Rplp2, Srsf10, Prkab2, Parn, Ndufs4, Bag1, Cpz, Rae1, Zfp809, Sumo1, Rpl23, Mtrr, Aldh16a1, Sars2, Rps8, Umps, Dph7, Ccpg1,
Ccdc116, Tuba1c, Csde1, Aen, Snu13, Zzz3, Klf13, Rbm15, Rpl10, Otud6b, Rbm39, Odc1, Slc25a11, Poli, C1qbp, Heatr3, Slc39a7, Apbb2, Shmt1, Zfp24, Asns, Atxn3, Urgcp, Hsd17b12, Fndc3a,
Tnfrsf21, Ndufs3, Prrc2c, Ccdc86, Zfp598, Taf15, Tars1, Nup155, Abcb1b, AU019823, Chchd2l2, Dtd1, Rnf141, Rps27l, Tmem42, Syce2, Tesmin, 40245, Cse1l, Actr3b, Sfpq, Casp2, Rgmb, Nars1, Tcerg1,
Tm9sf4, Fam72a, Yme1l1, Nup98, Tmem238, Nras, Exosc2, Kpna2, BC031781, Msto1, Ttll4, Btf3l4, Wdr36, Sapcd2, Lyrm7, Ifrd2, Myo5a, Tubb4b, Kdm4a, Sars1, Srsf7, Cox10, Kti12, Dnd1, Nup35,
6030458C11Rik, Nufip1, Itfg2, N4bp3, Slc20a2, Colgalt1, Atp6v0e, Fbxo48, Tbl3, Cbfb, Ddb1, Eif5b, Hspe1, Alg5, Ubap2, BC048644, Cad, Cep41, Dbr1, Eif4ebp1, Sdr39u1, Znrd2, Tbl1xr1, Zfp13, Eif4g3,
Pigu, Khsrp, Slc6a9, Eif3m, Grsf1, Dffb, Rpl7l1, Adk, Gja1, Sf3b4, Ppcdc, Sf3b3, Strap, Tbc1d25, Ewsr1, Svop, Morf4l1, Yy1, Orc3, Adat1, Ybey, Slc16a6, Tdp2, Orc5, Fmc1,
Hps3, Tpk1, Polr1b, Rpa2, Mrto4, Cul7, Rpl37, Pif1, Snrpd1, Haus4, Kdm3b, Ing5, Prmt7, Ciapin1, Slc25a3, Snrpa, Nol7, Smc1b, Nap1l4, Exosc5, Luc7l, Zfp638, Nudt6, Cyp51, Rps5, Hsd17b8,
Gfer, Tmem44, Rrp8, Coq2, Lpcat1, Tmod3, Med11, Hmgn1, Prdx3, Gtpbp10, Cox8a, Rsu1, Pigyl, Nt5c3, Ranbp17, Rps25, Tmem185b, Tcof1, Fnip1, Rmi2, D16Ertd472e, Mnt, Fundc2, Ctu2, Emg1,
Thg1l, Hunk, Iba57, Cobl, Mrm1, Sun2, Thap7, Xpot, Paics, Polg2, Tfap4, Arhgef4, Tlcd1, Rpl31, Eif5, Nsl1, Wdr70, Ivns1abp, Limk2, B230217C12Rik, Taf1c, Zfp566, Gigyf2, Polr1a, Eif3e,
Tardbp, Mbtps1, Jrk, Crcp, Etfbkmt, Setd6, Cops7a, Trp53, Hscb, Rab5if, Atp5f1b, Ebp, Hint1, Zfp81, Mrpl24, Eif2a, Cdk5rap3, Iars1, Lyar, Kif20b, Rab34, Rplp1, 1700065D16Rik, Pcf11, Arhgap35,
Foxh1, Eif3d, BC060631, Sall1, Smarca4, Nabp1, Nudcd2, Cbx7, Aspm, Rpl18, Kpnb1, Nthl1, Naa25, Polr1d, Srsf2, Rhebl1, Cers5, Mrps24, Rpl7, Haus2, Seh1l, Gar1, Trmt10c, Isyna1, BC027231,
Trit1, Rps27a, Tfam, Tra2a, Set, Srrm2, Rpp25, Smyd5, Cct2, Nomo1, Atp5pb, LENG4, LOC380687, Ddx39b, Ppp1cc, Anln, Pex12, Toe1, Kif13a, Rpl17, Lars1, Xpo1, Nusap1, D830050J10Rik, C79407,
Hnrnpl, Lactb2, Cd164, Srpk1, Cfap96, Eny2, Rpl12, Mcl1, Atp5f1e, Ddrgk1, Mnd1, Psmd7, Cct7, Tmem209, Minpp1, Aatf, Mdn1, E2f4, Fam114a2, Snrpe, Zscan10, NAT5

Study: PMID:18555785
